Organism: Escherichia coli K-12
Source: Gene Ontology annotations
Aspect: biological process
Evidence codes: EXP inferred from experiment; IMP mutant phenotype

Genes annotated directly (3):
- zntA (Zn(2(+))/Cd(2(+))/Pb(2(+)) exporting P-type ATPase): acts upstream of or within, IMP PMID:9364914; IMP PMID:9405611
- msrB (methionine sulfoxide reductase B): acts upstream of or within, IMP PMID:11677230
- djlC (co-chaperone DjlC): acts upstream of or within, EXP PMID:12183460

Further genes annotated to more specific terms (4):
ygiW zinT ychH ydeI

GO term: response to cadmium ion
Any process that results in a change in state or activity of a cell or an organism (in terms of movement, secretion, enzyme production, gene expression, etc.) as a result of a cadmium (Cd) ion stimulus.
Identifier: GO:0046686
Synonyms: response to cadmium
Parent terms: is a response to metal ion
Child terms with annotated genes: cellular response to cadmium ion (3); stress response to cadmium ion (2)
